ASGL
Caenorhabditis elegans, WormBase anatomy annotations

one member of Amphid neurons, single ciliated endings, probably chemo-sensory; project into ring via commissure from ventral ganglion, make diverse synaptic connections in ring neuropil

Identifier: WBbt:0003892
Parent terms: is a lateral ganglion left neuron; is a ASG; is a head neuron; is a embryonic cell; part of amphid left sensillum
Child terms with annotated genes: amphid process (5)

Genes expressed here (79):
- dyf-3 (Clusterin-associated protein 1 homolog): WBPaper00024960 | enriched, WBPaper00061340; WBPaper00065841
- lin-11 (Protein lin-11): WBPaper00004906; WBPaper00060123 | enriched, WBPaper00061340; WBPaper00065841
- lin-41 (Protein lin-41): WBPaper00061922
- ncr-1 (NPC intracellular cholesterol transporter 1 homolog 1): WBPaper00024550
- flp-13 (SPSAVPLIRF-amide): WBPaper00024197; WBPaper00030839; WBPaper00060815
- ceh-44 (Homeobox protein cut-like ceh-44): WBPaper00060123 | enriched, WBPaper00061340
- npr-10 (G-protein coupled receptors family 1 profile domain-containing protein): WBPaper00061871
- tyra-2 (Tyramine receptor tyra-2): WBPaper00057066; WBPaper00026606
- lst-1 (Lateral signaling target 1 protein): uncertain, WBPaper00006194
- gcy-15 (Receptor-type guanylate cyclase gcy-15): WBPaper00027174 | enriched, WBPaper00061340; WBPaper00065841
- che-7 (Innexin): WBPaper00034741 | enriched, WBPaper00061340
- plc-1 (1-phosphatidylinositol 4,5-bisphosphate phosphodiesterase epsilon-1;Phosphoinositide phospholipase C): WBPaper00043994
- dop-4 (Dopamine receptor 4): WBPaper00026646
- eppl-1 (Ethanolamine-phosphate phospho-lyase homolog 1): WBPaper00053550
- odr-8 (Ufm1-specific protease): WBPaper00044965
- osm-9 (Ion transport domain-containing protein): WBPaper00002930
- ddn-1 (Protein containing ALS2cr12 (ALS2CR12) signature): WBPaper00053550
- clhm-1 (Calcium homeostasis modulator protein): WBPaper00043972 | enriched, WBPaper00065841
- ceh-54 (Homeobox domain-containing protein): WBPaper00060123 | enriched, WBPaper00065841
- osm-6 (Intraflagellar transport protein 52 C-terminal domain-containing protein): WBPaper00002980 | enriched, WBPaper00061340; WBPaper00065841
- nhr-83 (pseudo): WBPaper00003754
- mps-1 (MiRP K channel accessory Subunit): WBPaper00005801
- dmd-9 (DM domain-containing protein): WBPaper00064718 | enriched, WBPaper00065841
- ceh-37 (Homeobox domain-containing protein;Homeobox protein ceh-37): WBPaper00060123 | enriched, WBPaper00061340; WBPaper00065841
- kin-29 (Serine/threonine-protein kinase kin-29): WBPaper00005098
- tph-1 (Biopterin-dependent aromatic amino acid hydroxylase family profile domain-containing protein): WBPaper00060815 | uncertain, WBPaper00036167
- npr-5 (G-protein coupled receptors family 1 profile domain-containing protein): WBPaper00033064
- Y55D5A.1 (Mediator complex subunit 8): WBPaper00024994 | enriched, WBPaper00061340; WBPaper00065841
- mapk-15 (Mitogen-activated protein kinase 15): WBPaper00051560; WBPaper00053550 | enriched, WBPaper00061340
- osm-3 (Osmotic avoidance abnormal protein 3): WBPaper00002154 | enriched, WBPaper00061340; WBPaper00065841
- hlh-29 (BHLH domain-containing protein): WBPaper00029063
- ceh-57 (Homeobox domain-containing protein): WBPaper00060123 | enriched, WBPaper00061340; WBPaper00065841
- bra-1 (MYND-type domain-containing protein): WBPaper00004784 | enriched, WBPaper00061340; WBPaper00065841
- gcy-21 (Receptor-type guanylate cyclase gcy-21): WBPaper00027174; WBPaper00060815 | enriched, WBPaper00065841
- capa-1 (LYMARV-amide): WBPaper00059641 | enriched, WBPaper00061340; WBPaper00065841
- nphp-4 (uncharacterized protein): WBPaper00024994 | enriched, WBPaper00061340; WBPaper00065841
- ops-1 (G-protein coupled receptors family 1 profile domain-containing protein): WBPaper00050780 | enriched, WBPaper00065841
- cng-2 (Cyclic nucleotide-binding domain-containing protein): WBPaper00043992 | enriched, WBPaper00061340; WBPaper00065841
- fut-1 (Alpha-(1,3)-fucosyltransferase fut-1): WBPaper00029194
- pnc-1 (nicotinamidase): WBPaper00045161 | enriched, WBPaper00061340
- flp-6 (QQDSEVEREMM): WBPaper00024197
- srx-113 (7TM GPCR serpentine receptor class x (Srx) domain-containing protein): uncertain, WBPaper00060815
- flp-21 (GLGPRPLRF-amide): WBPaper00033058; WBPaper00050713
- arrd-4 (Arrestin C-terminal-like domain-containing protein): WBPaper00060815; WBPaper00024994 | enriched, WBPaper00061340; WBPaper00065841
- tax-4 (Cyclic nucleotide-gated channel): WBPaper00002585
- gpa-3 (Guanine nucleotide-binding protein alpha-3 subunit): WBPaper00002707; WBPaper00060815
- npr-1 (Neuropeptide receptor npr-1): WBPaper00005512; WBPaper00033058; WBPaper00050713
- madd-4 (Protein madd-4): uncertain, WBPaper00040335
- rdl-1 (Rentinal Degeneration 3-Like): WBPaper00053500 | enriched, WBPaper00061340; WBPaper00065841
- acr-5 (Acetylcholine receptor subunit alpha-type acr-5): WBPaper00060815
- ceh-58 (Homeobox domain-containing protein): WBPaper00060123 | enriched, WBPaper00061340
- flp-34 (FMRF-Like Peptide): WBPaper00059878
- flp-12 (FMRF-Like Peptide): WBPaper00060815
- npr-15 (Neuropeptide receptor 15): WBPaper00040457
- kvs-1 (BTB domain-containing protein): WBPaper00005801
- ets-5 (ETS domain-containing protein;ETS domain-containing transcription factor ets-5): WBPaper00050780 | enriched, WBPaper00061340; WBPaper00065841
- tbb-4 (Tubulin beta-4 chain): WBPaper00036195 | enriched, WBPaper00061340
- ntc-1 (Nematocin): uncertain, WBPaper00041683
- olrn-1 (G_PROTEIN_RECEP_F1_2 domain-containing protein): WBPaper00031175 | enriched, WBPaper00061340
- tax-2 (Cyclic nucleotide-binding domain-containing protein): WBPaper00002584 | enriched, WBPaper00065841
- efn-2 (Ephrin RBD domain-containing protein): WBPaper00044067
- che-3 (Cytoplasmic dynein 2 heavy chain 1): WBPaper00004136 | enriched, WBPaper00061340; WBPaper00065841
- odr-2 (Homolog of Odr-2 (Two);Protein quiver;Protein sleepless): WBPaper00004498; WBPaper00060815
- ins-1 (Insulin-like peptide INSL5): WBPaper00028757 | enriched, WBPaper00061340
- del-4 (Amiloride-sensitive sodium channel): WBPaper00053550
- daf-25 (Dauer abnormal formation protein 25): WBPaper00037836 | enriched, WBPaper00061340; WBPaper00065841
- eat-4 (Major facilitator superfamily (MFS) profile domain-containing protein;putative vesicular glutamate transporter eat-4): WBPaper00044482; WBPaper00060815
- glb-5 (Globin domain-containing protein): WBPaper00032998
- ncs-1 (Neuronal calcium sensor 1): WBPaper00004666; WBPaper00050713
- sod-5 (Superoxide dismutase): WBPaper00032404
- unc-30 (Homeobox domain-containing protein;Homeobox protein unc-30): WBPaper00002082; WBPaper00060123
- lin-29 (C2H2-type domain-containing protein;Zinc finger transcription factor lin-29): WBPaper00055982
- dkf-2 (Serine/threonine-protein kinase dkf-2): WBPaper00035080
- flp-22 (SPSAKWMRF-amide 3): WBPaper00024197
- nhr-67 (Nuclear hormone receptor family member nhr-67): WBPaper00035106 | enriched, WBPaper00061340
- ida-1 (Receptor-type tyrosine-protein phosphatase-like ida-1): WBPaper00004433
- ugt-50 (Putative UDP-glucuronosyltransferase ugt-50;UDP-glucuronosyltransferase;glucuronosyltransferase): WBPaper00024994
- mir-234 (ncRNA): WBPaper00056892
- odr-4 (Odorant response abnormal protein 4): WBPaper00003063; WBPaper00044965 | enriched, WBPaper00061340

Genes expressed here: WBPaper00024994 | enriched, WBPaper00061340 (4):
- K07C11.10 (BBSome-interacting protein 1)
- cank-26 (Cilia- and flagella-associated protein 157)
- nphp-1 (Nephrocystin-1-like protein)
- dyf-11 (TRAF3-interacting protein 1)

Genes expressed here: WBPaper00053510 (4):
- srh-71 (Serpentine Receptor, class H)
- srt-27 (Serpentine Receptor, class T)
- srv-1 (Serpentine receptor class V-1)
- srw-119 (G-protein coupled receptors family 1 profile domain-containing protein)

Genes expressed here: WBPaper00060123 (16):
ceh-100, ceh-18, ceh-21, ceh-23, ceh-30, ceh-38, ceh-39, ceh-41, ceh-48, ceh-74, ceh-82, ceh-88, ceh-89, irx-1, pros-1, zfh-2

Genes expressed here: enriched, WBPaper00061340 (375):
acd-4, ace-2, acl-11, aex-6, aexr-3, amx-1, anoh-1, arl-13, arl-3, arl-6, arrd-1, arrd-6, asp-13, B0228.1, B0250.18, bas-1, C01G5.25, C03C10.5, C04A11.2, C06E2.1, C08F1.10, C08F1.6, C14A11.5, C17B7.9, C17E4.1,
C17E4.19, C17E4.2, C17H11.2, C18D11.7, C23G10.10, C26G2.2, C27A2.7, C27A2.8, C28G1.2, C30H6.12, C34F6.9, C35D10.12, C35E7.11, C35E7.2, C38C5.1, C40A11.4, C40A11.6, C42D4.18, C43H6.6, C44B11.1, C46C11.4, C48B4.3, C50B8.4, C54G6.2, C55A6.3,
cal-8, cat-6, catp-6, catp-8, cav-1, ccep-135, ccep-290, cdap-2, cdh-12, cdh-8, cdkl-1, ceh-90, ceph-41, cert-1, ces-1, cey-4, cfap-20, cfap-36, cfim-1, chd-3, chd-7, che-10, che-2, cka-2, cki-1,
cla-1, clec-161, cls-1, cnnm-1, cog-1, col-71, cpg-4, cpn-1, crtc-1, cutl-24, cutl-26, cutl-29, cyp-13A1, D1046.4, D1053.3, daf-16, daf-19, daf-3, daf-41, del-3, dgn-1, dhhc-11, dmsr-2, dmsr-3, dnc-4,
drd-1, dro-1, dyf-17, dyf-6, dyf-7, dylt-2, dzpr-1, E01G4.6, E02A10.3, ech-7, efn-4, egl-21, egl-43, egl-46, egl-6, eif-2Bbeta, ensa-1, eri-6, erl-1, ethe-1, eva-1, F01E11.3, F08C6.5, F08F1.9, F08G5.3,
F09E10.5, F09E5.12, F09G2.8, F13E6.2, F13E9.11, F18E9.1, F21D12.3, F23A7.3, F25H9.2, F26E4.3, F26G1.2, F26G5.1, F29A7.4, F32B4.1, F33A8.7, F33E2.5, F35C11.4, F38B7.10, F42G2.5, F44E5.4, F44E5.5, F46C5.9, F46H5.5, F47E1.4, F47G4.5,
F48E3.6, F49H12.3, F53B1.3, F54C1.6, F54G2.1, F55A4.3, F55D12.1, F59G1.4, famh-161, fbl-1, fbxa-115, fbxa-206, fbxa-81, fbxb-100, fbxb-106, fbxb-107, fbxb-114, fbxb-18, fbxb-19, fbxb-44, fbxb-45, fbxb-69, fbxb-70, fbxc-20, fbxc-53,
fer-1, fmi-1, fut-6, gasr-8, glb-12, glb-18, glb-19, glb-25, glna-3, gpa-2, gst-31, gst-39, gtnt-10, guk-1, H06I04.5, H10D18.1, H13N06.7, H41C03.3, his-35, his-40, his-67, hlh-14, hlh-3, hmg-11, hot-2,
hsp-16.48, hsp-90, hum-2, hyl-1, ife-1, igcm-1, ilys-1, inpp-1, irk-2, K02B12.2, K05F6.14, K06H7.1, K08F8.7, K10C9.1, K12H6.12, kcnl-1, klp-13, lelo-3, let-413, let-765, lntl-1, M01D1.12, M01G12.7, M03A8.3, M04F3.5,
mab-21, magu-2, marc-5, mec-2, meic-1, melo-1, met-1, mfb-1, mks-3, mksr-1, mnr-1, nape-2, nhr-100, nhr-124, nhr-138, nhr-188, nhr-213, nhr-272, nlp-55, nlp-81, npp-26, nrsn-1, nspd-3, nssp-1, nssp-24,
nssp-57, nssp-67, nssp-81, nud-1, oac-14, oac-29, odr-7, oma-1, osta-3, par-5, pch-2, pde-6, pdl-1, pghm-1, pqn-73, ptb-1, ptp-1, ptp-8, pud-3, R01E6.7, R05G6.5, R07B7.2, R07B7.6, R07E5.17, R13H4.7,
rab-28, ral-1, rbm-39, rfip-1, rgs-3, rip-1, rnp-9, rpi-2, rsp-2, rund-1, sbt-1, sdz-26, sea-2, sesn-1, snf-1, soc-2, sphr-1, srab-1, sre-14, srg-7, srlf-9, srp-6, srr-4, srt-42, ssr-2,
sto-1, str-30, syd-9, T01B10.5, T01D3.3, T02E9.5, T05G5.5, T10B10.8, T14B1.1, T15B7.15, T18D3.5, T19D12.6, T22B7.4, T22D1.5, T23F2.5, T24B8.7, T28F3.5, taf-5, tag-4, talp-3, tbc-7, tcl-2, tctn-1, tkr-3, tmem-107,
tmem-138, tmem-218, tmem-231, tpan-1, tppp-1, tps-2, trpa-1, trpp-11, trx-4, tub-1, tyra-3, uba-1, unc-33, unc-83, ver-3, vps-13D, W04A4.6, W04A8.3, W04C9.6, W05F2.7, W10D9.1, W10G6.6, wac-1.1, wdr-31, xbx-1,
Y113G7A.14, Y17G7B.22, Y17G9B.11, Y17G9B.2, Y22D7AL.4, Y38H6A.5, Y39E4B.10, Y45F10D.15, Y47G6A.15, Y48G1C.6, Y51B9A.6, Y52B11A.3, Y53G8AL.1, Y53G8AM.4, Y56A3A.30, Y57G11B.6, Y6B3B.1, Y71F9AL.6, Y73F8A.5, ZC373.5, ZK1128.7, ZK121.2, ZK792.7, ZK856.14, znf-474

Genes expressed here: enriched, WBPaper00061340; WBPaper00065841 (98):
bbs-4 sri-48 nssp-63 mks-2 wdr-60 B0222.1 F41E7.9 xbx-4 cwp-2 K04F10.2 T21B4.15 gcy-11 dyf-1 nekl-1 mks-5 dyf-5 ifta-1 maph-9 C39B10.5 daf-7 ttm-5 sri-51 dyf-19 lgc-20 T03F6.9
ift-139 ist-1 R01H2.8 dyf-2 ifta-2 fkh-8 B0281.6 F28D1.6 F46F2.5 Y17D7B.10 C39D10.5 bbs-2 F18A11.5 dyf-18 tba-5 nhr-258 che-11 osm-1 daf-10 aqp-12 jbts-14 F53G12.4 Y41C4A.7 pnc-2 irld-11
mks-6 bbs-9 osm-12 F48E3.9 bbs-8 ast-1 Y41C4A.22 dyf-13 sri-47 F28A12.10 ift-74 F58B4.6 ift-81 ZC132.11 nssp-36 T06G6.3 F13H10.9 flp-27 mks-1 kqt-3 rpi-1 K10D6.4 zchc-1A mksr-2 bbs-1
K02F6.8 Y38H6C.24 ZK813.5 npr-14 osm-5 xbx-3 ZK682.7 del-2 F44G4.7 T02G5.3 lron-4 C33A12.4 ift-20 tmem-17 W09H1.1 npax-1 bbs-5 Y102A11A.9 F59B10.2 T05C12.8 ZC13.2 che-13 K02F6.5

Genes expressed here: enriched, WBPaper00065841 (79):
B0238.13, B0281.5, C13B4.1, C15C7.4, C16D9.9, C30F2.2, C30G4.2, C33B4.4, che-12, chpf-2, clec-125, csp-1, daf-28, daf-37, dct-15, dgk-5, dgs-1, dyf-4, F02C12.2, F10E9.1, F22E5.11, F27C1.11, F28F9.3, F38E11.6, F56D2.8,
F57C7.4, fax-1, gnrr-7, gpa-10, gpa-18, grl-12, hsd-2, irld-15, irld-34, linc-29, linc-56, nex-4, nimk-1, npr-34, npr-42, npr-45, nssp-14, nssp-25, nssp-28, nssp-42, nssp-43, nssp-79, R02F11.10, R102.2, R10F2.4,
rom-2, scd-2, sdz-35, srb-18, srj-21, T06G6.4, T20F7.5, T28F3.9, tmem-145, W01A8.7, W05E10.2, xbx-5, Y23B4A.1, Y37A1A.3, Y37F4.2, Y41E3.5, Y43F8C.11, Y48G8AR.2, Y50C1A.2, Y57G11C.46, Y69H2.17, Y70C5A.2, Y70C5A.3, ZC132.3, ZC239.2,
ZC239.5, ZC328.3, ZC455.1, ZK994.6

Further genes annotated to more specific terms (4):
- arr-1 (Beta-arrestin arr-1)
- hda-4 (Histone deacetylase 4)
- pam-1 (Puromycin-sensitive aminopeptidase)
- pkc-2 (Protein kinase C;Protein kinase C-like 2)
